GO term: carbohydrate biosynthetic process
Species: Drosophila melanogaster
Database: Gene Ontology annotations
Description: The chemical reactions and pathways resulting in the formation of carbohydrates, any of a group of organic compounds based of the general formula Cx(H2O)y.
Identifier: GO:0016051
Synonyms: anabolic carbohydrate metabolic process; anabolic carbohydrate metabolism; carbohydrate anabolism; carbohydrate biosynthesis; carbohydrate formation; carbohydrate synthesis
Parent terms: is a carbohydrate metabolic process; is a biosynthetic process
Child terms with annotated genes: polysaccharide biosynthetic process (6); oligosaccharide biosynthetic process (7); alditol biosynthetic process (5); monosaccharide biosynthetic process (29)
Aspect: biological process
Evidence codes: IEA electronic annotation

Genes annotated directly: involved in, IEA (4):
- CG31743 (uncharacterized protein)
- CG14024 (uncharacterized protein)
- CG13937 (uncharacterized protein)
- NANS (N-acetylneuraminic acid synthase)

Further genes annotated to more specific terms (41):
AGBE, Akr1B, Ald1, aralar1, CG10638, CG10748, CG10749, CG3792, CG5171, CG5177, CG5567, CG7059, CG9010, CG9485, CG9961, Dic1, Eno, fbp, G6P, Gapdh1, Gapdh2, Glys, Got1, Gyg, Mdh1,
Mdh2, MFS16, Mgat2, PCB, Pepck1, Pepck2, Pgi, Pgk, Pglym78, Pglym87, Pgm1, Sodh1, Sodh2, Tpi, Tps1, UGP
